GO term: riboflavin biosynthetic process
Species: Mus musculus
Database: Gene Ontology annotations
Description: The chemical reactions and pathways resulting in the formation of riboflavin (vitamin B2), the precursor for the coenzymes flavin mononucleotide (FMN) and flavin adenine dinucleotide (FAD).
Identifier: GO:0009231
Synonyms: riboflavin anabolism; riboflavin biosynthesis; riboflavin formation; riboflavin synthesis; vitamin B2 biosynthesis; vitamin B2 biosynthetic process
Parent terms: is a riboflavin metabolic process; is a water-soluble vitamin biosynthetic process; is a flavin-containing compound biosynthetic process
Aspect: biological process
Evidence codes: IEA electronic annotation

Genes annotated directly (1):
- Rfk (riboflavin kinase): involved in, IEA
